Gene list: A2780
Species: Homo sapiens
Database: Harmonizome dataset CCLE Cell Line Gene CNV Profiles
Description: Human ovarian carcinoma cell line. (BRENDA Tissue and Enzyme Source Ontology, BTO_0002549)
Set type: cell line
Association: gene-cell line associations by copy number variation of gene across cell lines
Measurement: copy number variation by microarray

High copy number (38):
- CXXC4 (CXXC finger protein 4)
- DLX1 (distal-less homeobox 1)
- DLX2 (distal-less homeobox 2)
- METAP1D (methionyl aminopeptidase type 1D, mitochondrial)
- STARD13 (StAR related lipid transfer domain containing 13)
- HAT1 (histone acetyltransferase 1)
- FAM153A (family with sequence similarity 153 member A)
- OR4F5 (olfactory receptor family 4 subfamily F member 5)
- SMYD3 (SET and MYND domain containing 3)
- EGR4 (early growth response 4)
- CCT7 (chaperonin containing TCP1 subunit 7)
- NOTO (notochord homeobox)
- PRADC1 (protease associated domain containing 1)
- SMYD5 (SMYD family member 5)
- FBXO41 (F-box protein 41)
- ALMS1 (ALMS1 centrosome and basal body associated protein)
- FAM138A (family with sequence similarity 138 member A)
- LMO7 (LIM domain 7)
- TNS1 (tensin 1)
- KIAA1217 (KIAA1217)
- TSPAN11 (tetraspanin 11)
- ZSWIM2 (zinc finger SWIM-type containing 2)
- FAM171B (family with sequence similarity 171 member B)
- OLFM3 (olfactomedin 3)
- ZC3H15 (zinc finger CCCH-type containing 15)
- LCE1D (late cornified envelope 1D)
- CROCCP2 (CROCC pseudogene 2)
- ITGAV (integrin subunit alpha V)
- SERHL2 (serine hydrolase like 2)
- GPR39 (G protein-coupled receptor 39)
- COPB1 (coat protein complex I subunit beta 1)
- PSMA1 (proteasome 20S subunit alpha 1)
- CHIAP2 (chitinase, acidic pseudogene 2)
- RRAS2 (RAS related 2)
- MST1P2 (macrophage stimulating 1 pseudogene 2)
- SPON1 (spondin 1)
- REREP3 (arginine-glutamic acid dipeptide repeats pseudogene 3)
- OR4N4 (olfactory receptor family 4 subfamily N member 4)

Low copy number (389):
LOXL4, MEPE, SLC26A11, CPQ, NUB1, CHRM3, UTRN, ZFTRAF1, INCENP, SLC30A8, LUZP2, GUCY1A1, AIG1, CNTNAP4, OR5P2, CHRDL1, GPR161, DLGAP1, HTR2C, LIPG, RNF180, MTG1, FRY, MIR4465, RPL23AP7,
UGT2B28, B4GALNT3, STX7, NMBR, TAAR3P, TAAR5, RPS12, SLC18B1, SNORD100, SNORD101, SNORA33, LINC00326, TAAR6, TAAR8, MIR3662, VNN3P, VNN2, LINC01312, TCF21, MTFR2, BCLAF1, MIR3668, NHSL1-AS1, LOC100132735, CCDC28A,
CITED2, LOC645434, VTA1, PTPRK, TMEM244, TAAR1, TAAR2, ARHGAP18, TAAR9, LINC01010, ALDH8A1, VNN1, SLC2A12, HMGA1P7, SLC35D3, IL22RA2, OLIG3, CD24, LOC100130476, LOC100507462, ABRACL, REPS1, PBOV1, LINC01277, C6orf58,
HEY2, RSPO3, KIAA0408, RNF146, MTCL3, HDDC2, LOC643623, FABP7, SMPDL3A, CLVS2, RNF217-AS1, ADGRG6, PEX3, ADAT2, HINT3, FUCA2, TRMT11, HYMAI, SF3B5, MYB, NHEG1, SMLR1, GJA1, PERP, TNFAIP3,
HEBP2, MIR3145, CENPW, AHI1-DT, ECT2L, HECA, LINC01013, ECHDC1, SERINC1, RNF217, LOC729987, LOC285740, MIR3692, LTV1, SNX7, CCN2, CTAGE9, OR2A4, ARG1, ENPP1, PDE7B, TBPL1, IL20RA, AHI1, ARFGEF3,
LOC153910, CDH18, MYCT1, MTRF1L, FBXO5, VIP, RAB32, KATNBL1P6, CDK13, HSF2, ZC2HC1B, MIR4466, HBS1L, DCPH1, RMND1, ZBTB2, CLDN20, TFB1M, MED23, MAS1, ENPP3, NOX3, STX11, CIMAP2, AKAP12,
SAMD3, PEX7, PTPRT, SERAC1, GTF2H5, ULBP3, RAET1K, RAET1E, RAET1G, ULBP2, ULBP1, LRP11, EPM2A, TMEM242, RFPL4B, FAM229B, TUBE1, CCN6, PLAGL1, AMD1, GTF3C6, RPF2, DDO, SLC22A16, SLC60A2,
TRAF3IP2-AS1, TRAF3IP2, GPR6, IYD, RMND5A, RNF103-CHMP3, TCP1, SNORA29, MRPL18, SNORA20, PNLDC1, LOC729603, AIRN, ACAT2, LOC100129518, LOC100128176, NUP43, SEC63, PPIL4, AKAP7, FBXO30, NHSL1, SYNJ2-IT1, RAET1L, RAET1E-AS1,
HIVEP2, PHACTR2, TPD52L1, THEMIS, RGS17, ADGB, LOC100287632, BRD7P3, PLN, VGLL2, HS3ST5, NUS1, RFX6, LAMA4, GSTM2P1, SLC16A10, REV3L, L3MBTL3, CDC40, SNX9, CNKSR3, CDK19, ZBTB24, PPIL6, CD164,
MICAL1, SMPD2, LPAL2, WTAP, TIAM2, NR2E1, OSTM1, KATNA1, LOC285762, SUMO4, ZC3H12D, GINM1, AKT3, PCMT1, IFNGR1, SESN1, CEP57L1, ASF1A, LOC100507557, SLC22A3, DYNLT1, MIR3918, EPB41L2, SYTL3, TBC1D32,
STXBP5, OSTCP1, RSPH4A, GPRC6A, KPNA5, FAM162B, ZUP1, TSPYL4, COL10A1, NT5DC1, GPR158, SLC22A1, CALHM6, CALHM5, CCDC162P, IGF2R, SNX3, TAB2, MAP3K5, CCDC170, MCM9, SYNJ2, LINC00222, TMEM181, ARMC2,
EZR, GRM1, MIR548B, TAGAP, RWDD1, MARCKS, MROCKI, HDAC2, TPI1P3, FRK, PLG, TSPYL1, CALHM4, SLC22A2, AGPAT4-IT1, SCAF8, FYN, SOD2, METTL24, TBP, PDCD2, PSMB1, UST, RSPH3, FAM184A,
FIG4, AK9, GOPC, DCBLD1, OPRM1, AGPAT4, MAP3K4, TRAPPC3L, LOC154449, DLL1, MIR4644, FAM120B, MAN1A1, LINC00602, ESR1, PLEKHG1, SAMD5, FNDC1, FOXO3, DYNLT2, C6orf120, PHF10, ERMARD, AFG1L, EYA4,
TBXT, LAMA2, PRR18, SFT2D1, LOC100289495, MPC1, SHPRH, MIR1913, LINC02901, DPYD, THBS2, IPCEF1, LINC00242, MIR3939, WASF1, DACT2, MAP7, RPS6KA2-IT1, GPR31, DSE, PKIB, LATS1, PPP1R14C, TULP4, RNASET2,
CAHM, C6orf118, LINC00473, SLC35F1, CEP43, TCP10L3, LINC00574, ARL17A, DKFZp451B082, NSFP1, AFDN-DT, TMEM200A, AFDN, HGC6.3, PACRG-AS1, LPA, TRG-AS1, TCP10L2, ARID1B, SOBP, LINC02880, ROS1, KIF25, ZDHHC14, TXLNB,
WDR27, CEP85L, PDE10A, SCML4, TTLL2, CCR6, FRMD1, TYW1, RAD51B, EXOC4, CDKAL1, SGK1, TRDN, STXBP5-AS1
